abnormal attachment of spindle microtubules to kinetochore during meiosis I
Schizosaccharomyces pombe, PomBase single-locus phenotype annotations

A cellular process phenotype in which the attachment of spindle microtubules to the kinetochore during the first meiotic nuclear division is abnormal.

Identifier: FYPO:0000209
Synonyms: abnormal attachment of spindle microtubules to kinetochore during first meiotic nuclear division; abnormal attachment of spindle microtubules to kinetochore involved in homologous chromosome segregation; abnormal attachment of spindle microtubules to meiosis I kinetochore; abnormal kinetochore mono-orientation at meiosis I; abnormal kinetochore orientation at meiosis I; abnormal sister kinetochore mono-orientation
Parent terms: is a abnormal attachment of spindle microtubules to kinetochore; is a abnormal meiotic cell cycle process

Genes whose perturbation gives this phenotype (7):
- fta1 (kinetochore protein fta1): fta1-ts (unknown, Not assayed or wild type, microscopy) PMID:19758558
- nuf2 (protein Nuf2): nuf2-1 (unknown, Not assayed or wild type, microscopy) PMID:15728720; nuf2-1 (unknown, Not assayed or wild type, microscopy) PMID:23770679
- alp7 (kinetochore-associated protein Alp7): alp7-4A (amino_acid_mutation, Not assayed or wild type, microscopy) PMID:23770679
- dis3 (3'-5' exoribonuclease subunit Dis3): dis3-54 (amino_acid_mutation, Not assayed or wild type, microscopy) PMID:17380189
- eso1 (mitotic cohesin N-acetyltransferase/DNA polymerase eta Eso1 fusion protein): eso1-G799D (amino_acid_mutation, Not assayed or wild type, Western blot assay) PMID:21979813
- cnp3 (centromere protein): cnp3delta (deletion, microscopy) PMID:19758558
- psm3 (cohesin subunit Psm3): psm3-K105R,K106R (amino_acid_mutation, Not assayed or wild type, Western blot assay) PMID:21979813
